PMC9005964-DataSheet 1.xlsx-Sheet1-PIM1 PIM1
Homo sapiens, Enrichr library Rummagene kinases

Study: PMC9005964
Set type: gene sets mined from supplementary tables of open-access papers
Resource: https://rummagene.com/

Genes (10):
EP300, IGF1, LPAR3, LRP5, MTOR, MYD88, RELA, TFE3, TSC2, WASF3
